congenital disorder of glycosylation Iu
Mus musculus, Alliance of Genome Resources disease annotations

A congenital disorder of glycosylation I that is characterized by respiratory distress and severe hypotonia at birth, severe global developmental delay, early-onset intractable seizures, myopathic fascies with craniofacial dysmorphism (trigonocephaly/progressive microcephaly, low anterior hairline, arched eyebrows, hypotelorism, strabismus, small nose, prominent philtrum, thin upper lip, high-arched palate, micrognathia, malocclusion), severe, congenital flexion joint contractures and elevated serum creatine kinase levels and has material basis in homozygous or compound heterozygous mutation in the DPM2 gene on chromosome 9q34.

Identifier: DOID:0080571
Synonyms: CDG1U; CDG IU; CDGIU; congenital disorder of glycosylation 1u; congenital disorder of glycosylation type 1U; congenital disorder of glycosylation, type Iu
Parent terms: is a congenital disorder of glycosylation type I; is a autosomal recessive disease
Evidence codes: IEA electronic annotation

Associated genes (1):
- Dpm2 (dolichyl-phosphate mannosyltransferase subunit 2, regulatory): implicated via orthology, IEA based on DPM2 (Hsa)
